Gene list: Apraxias
Species: Homo sapiens
Database: Harmonizome dataset CTD Gene-Disease Associations
Link: http://ctdbase.org/detail.go?type=disease&acc=MESH:D001072
Set type: disease
Association: gene-disease associations by manual literature curation
Measurement: association by literature curation

Genes (11):
- FOXP2 (forkhead box P2)
- CAT (catalase)
- BAX (BCL2 associated X, apoptosis regulator)
- CASP3 (caspase 3)
- ADCY5 (adenylate cyclase 5)
- BCL2 (BCL2 apoptosis regulator)
- FOS (Fos proto-oncogene, AP-1 transcription factor subunit)
- RELN (reelin)
- ABCB1 (ATP binding cassette subfamily B member 1)
- DRD2 (dopamine receptor D2)
- BDNF (brain derived neurotrophic factor)
